GO term: protein tyrosine kinase inhibitor activity
Species: Mus musculus
Database: Gene Ontology annotations
Description: Stops, prevents or reduces the activity of a protein tyrosine kinase.
Identifier: GO:0030292
Parent terms: is a protein kinase inhibitor activity
Child terms with annotated genes: transmembrane receptor protein tyrosine kinase inhibitor activity (1); receptor signaling protein tyrosine kinase inhibitor activity (3)
Aspect: molecular function
Evidence codes: IBA biological aspect of ancestor; IEA electronic annotation; IMP mutant phenotype; ISO sequence orthology; ISS sequence or structural similarity

Genes annotated directly (7):
- Cav1 (caveolin 1, caveolae protein): enables, IMP (has input Src; occurs in heart left ventricle; occurs in cardiac muscle cell; part of regulation of heart rate by cardiac conduction) PMID:25017399; IEA; ISO
- Cep43 (centrosomal protein 43): enables, IEA; ISO
- Dusp22 (dual specificity phosphatase 22): enables, IEA; ISO
- Ibtk (inhibitor of Bruton agammaglobulinemia tyrosine kinase): enables, ISO; IBA; IEA
- Ptprc (protein tyrosine phosphatase receptor type C): enables, IEA; ISO
- Rack1 (receptor for activated C kinase 1): enables, ISS; IEA; ISO
- Socs3 (suppressor of cytokine signaling 3): enables, ISO

Further genes annotated to more specific terms (4):
- Ahsg (alpha-2-HS-glycoprotein)
- Dusp3 (dual specificity phosphatase 3 (vaccinia virus phosphatase VH1-related))
- Hyal2 (hyaluronoglucosaminidase 2)
- Ptprb (protein tyrosine phosphatase receptor type B)
